Organism: Homo sapiens
Source: Harmonizome
Phenotype-causing gene mutations of human phenotypes from disease knowledgebases

aplasia/hypoplasia of the phalanges of the 4th finger: COL2A1
abnormal middle ear reflexes: DIAPH3, OTOF
atrophy of alveolar ridges: CTSC
congenital septal defect: NKX2-1, SLC19A2
primary hypercorticolism: GNAS, PDE11A, PRKACA, PRKAR1A
  Hypercortisolemia associated with a primary defect of the adrenal gland leading to overproduction of cortisol. (Human Phenotype Ontology, HP_0001579)
ivory epiphyses of the distal phalanges of the hand: TRPS1
  Distal epiphyses of the hand are hard and dense like ivory. Such an epiphysis has a uniformly dense appearance on radiographs. (Human Phenotype Ontology, HP_0010252)
abnormality of the premaxilla: COLEC11, EFEMP2, GLI2, NFIX, NRAS, PTCH1
  An abnormality of the premaxilla. (Human Phenotype Ontology, HP_0010758)
impaired use of nonverbal behaviors: NLGN4X
  Reduced ability to use nonverbal behavior for communication, such as eye-to-eye gaze, facial expression, body posture, and gestures. (Human Phenotype Ontology, HP_0000758)
thick anterior alveolar ridges: CD96
abnormality of circulating cortisol level: GNAS, MC2R, MRAP, PDE11A, PRKAR1A, TBX19
  An abnormality of the concentration of cortisol in the blood. (Human Phenotype Ontology, HP_0011731)
calcification of the small brain vessels: SLC20A2
  Deposition of calcium salts within small blood vessels of the brain. (Human Phenotype Ontology, HP_0002504)
urethral stenosis: DKC1, PLEC, RIN2
  Abnormal narrowing of the urethra. (Human Phenotype Ontology, HP_0008661)
redundant skin on fingers: NPR2
  Loose and sagging skin of the fingers. (Human Phenotype Ontology, HP_0007516)
cone-shaped metacarpal epiphyses: IHH
  A cone-shaped appearance of the epiphyses of the metacarpal bones, producing a 'ball-in-a-socket' appearance. This epiphyses are located at the distal ends of the metacarpal bones. (Human Phenotype Ontology, HP_0006059)
respiratory arrest: CPT2, SLC25A20, TSPYL1
aplasia/hypoplasia affecting the eyelid: PHGDH
  Absence or underdevelopment of the eyelid. (Human Phenotype Ontology, HP_0011226)
small foramen magnum: FGFR3
  An abnormal narrowing of the foramen magnum. (Human Phenotype Ontology, HP_0002677)
abnormal metaphyseal vascular invasion: TRPV4
ivory epiphyses of the phalanges of the hand: ERCC6, ERCC8, TRPS1
  Sclerosis of the epiphyses of the phalanges of the fingers, leading to an increased degree of radiopacity (white or ivory appearance) in X-rays. (Human Phenotype Ontology, HP_0010234)
pulmonary arteriovenous malformation: ACVRL1, ENG, SMAD4
broad secondary alveolar ridge: FIG4, GPC3
median cleft lip and palate: PTCH1, SIX3, TGIF1
  Cleft lip or palate affecting the midline region of the palate. (Human Phenotype Ontology, HP_0008501)
facial hirsutism: FLNA, TBX15
  Excess facial hair. (Human Phenotype Ontology, HP_0009937)
long distal phalanx of finger: KIF22
  Increased length of the distal phalanx of finger. (Human Phenotype Ontology, HP_0012299)
lateral displacement of the femoral head: SMARCAL1
  A developmental anomaly with lateral displacement of the femoral head. (Human Phenotype Ontology, HP_0006453)
acute demyelinating polyneuropathy: PMP22
  Acute progressive areflexic weakness and mild sensory changes resulting from myelin breakdown and axonal degeneration. (Human Phenotype Ontology, HP_0007131)
abnormal prolactin level: PROP1
neuronal loss in the cerebral cortex: PC
distal tapering of metatarsals: MMP2
reduced renal corticomedullary differentiation: BSND, NIPBL
  Reduced differentiation between renal cortex and medulla on diagnostic imaging. (Human Phenotype Ontology, HP_0005565)

Collection: HPO Gene-Disease Associations
